# embryonic forelimb morphogenesis

Organism: Mus musculus
Source: Gene Ontology annotations
Aspect: biological process
Evidence codes: IDA direct assay; IEA electronic annotation; IEP expression pattern; IGI genetic interaction; IMP mutant phenotype; ISO sequence orthology; ISS sequence or structural similarity

The process, occurring in the embryo, by which the anatomical structures of the forelimb are generated and organized. The forelimbs are the front limbs of an animal, e.g. the arms of a human.

Genes annotated directly (36):
- Aldh1a2 (aldehyde dehydrogenase family 1, subfamily A2): acts upstream of or within, IMP PMID:15069081; IMP PMID:20034106
- Alx3 (aristaless-like homeobox 3): acts upstream of or within, IGI with Alx4 (results in morphogenesis of hand) PMID:11641221
- Alx4 (aristaless-like homeobox 4): acts upstream of or within, IGI with Alx3 (results in morphogenesis of hand) PMID:11641221
- Cacna1c (calcium channel, voltage-dependent, L type, alpha 1C subunit): involved in, ISO
- Crabp2 (cellular retinoic acid binding protein II): acts upstream of or within, IMP PMID:7720575
- Ctnnb1 (catenin beta 1): acts upstream of or within, IDA (results in morphogenesis of elbow joint primordium) PMID:15371327
- En1 (engrailed 1): acts upstream of or within, IGI with Wnt7a PMID:9362463
- Hoxa11 (homeobox A11): acts upstream of or within, IGI with Hoxd11 PMID:22916278
- Hoxa13 (homeobox A13): acts upstream of or within, IMP PMID:15733672
- Hoxa9 (homeobox A9): acts upstream of or within, IGI with Hoxd9 PMID:8625797
- Hoxd11 (homeobox D11): acts upstream of or within, IGI with Hoxa11 PMID:22916278
- Hoxd9 (homeobox D9): acts upstream of or within, IGI with Hoxa9 PMID:8625797; IMP PMID:8625797
- Ift122 (intraflagellar transport 122): involved in, IMP PMID:21209331
- Lnpk (lunapark, ER junction formation factor): acts upstream of or within, IMP PMID:22916278; IMP PMID:9342042
- Lrp6 (low density lipoprotein receptor-related protein 6): acts upstream of or within, IMP (results in morphogenesis of forelimb) PMID:11029008; IGI with Wnt7a (results in morphogenesis of radius-ulna pre-cartilage condensation) PMID:15880584; IGI with Wnt7a (results in morphogenesis of hand) PMID:15880584; IGI with Rspo2 (results in morphogenesis of forelimb) PMID:18256198; 1 more
- Mecom (MDS1 and EVI1 complex locus): acts upstream of or within, IMP (results in morphogenesis of forelimb) PMID:17029558; IMP (results in morphogenesis of hand) PMID:17029558
- Msx1 (msh homeobox 1): acts upstream of or within, IGI with Msx2 (results in morphogenesis of forelimb) PMID:21465616; IGI with Msx2 (results in morphogenesis of forearm) PMID:21465616; IGI with Msx2 (results in morphogenesis of upper arm) PMID:21465616; IGI with Msx2 (results in morphogenesis of hindlimb) PMID:21465616; 2 more | involved in, IEA
- Msx2 (msh homeobox 2): acts upstream of or within, IGI with Msx1 (results in morphogenesis of forelimb) PMID:21465616; IGI with Msx1 (results in morphogenesis of forearm) PMID:21465616; IGI with Msx1 (results in morphogenesis of upper arm) PMID:21465616; IGI with Msx1 (results in morphogenesis of hindlimb) PMID:21465616; 2 more | involved in, IEA
- Nipbl (NIPBL cohesin loading factor): involved in, IEA; ISO
- Osr1 (odd-skipped related transcription factor 1): involved in, IGI with Osr2 PMID:21262216; IEA
- Osr2 (odd-skipped related 2): involved in, IEP PMID:11520675; IGI with Osr1 PMID:21262216; IEA
- Rdh10 (retinol dehydrogenase 10 (all-trans)): acts upstream of or within, IMP PMID:17473173
- Reck (reversion-inducing-cysteine-rich protein with kazal motifs): acts upstream of or within, IMP (occurs in forelimb) PMID:23213437
- Rpgrip1l (Rpgrip1-like): acts upstream of or within, IMP (results in morphogenesis of forelimb) PMID:17553904
- Rspo2 (R-spondin 2): acts upstream of or within, IGI with Lrp6 (results in morphogenesis of forelimb) PMID:18256198; IMP (results in morphogenesis of forelimb) PMID:18256198
- Runx2 (runt related transcription factor 2): acts upstream of or within, IMP PMID:22916278
- Shh (sonic hedgehog signaling molecule): acts upstream of or within, IMP PMID:11118883; IMP PMID:11476582
- Shox2 (SHOX homeobox 2): acts upstream of or within, IMP PMID:22916278
- Tbx3 (T-box 3): involved in, ISS; IEA; ISO
- Tbx5 (T-box 5): acts upstream of or within, IMP PMID:11572777; IMP PMID:12490567 | involved in, ISS; IEA; ISO
- Tfap2a (transcription factor AP-2, alpha): involved in, IMP PMID:9811866
- Trp63 (transformation related protein 63): acts upstream of or within, IMP PMID:25503409
- Twist1 (twist basic helix-loop-helix transcription factor 1): acts upstream of or within, IMP PMID:12175489
- Wnt3 (WNT family member 3): acts upstream of or within, IMP (results in morphogenesis of forelimb) PMID:12569130
- Wnt7a (WNT family member 7A): acts upstream of or within, IGI with Lrp6 (results in morphogenesis of radius-ulna pre-cartilage condensation) PMID:15880584; IGI with Lrp6 (results in morphogenesis of hand) PMID:15880584; IGI with En1 (results in morphogenesis of hand) PMID:9362463 | involved in, IEA; ISO
- Wnt9a (WNT family member 9A): acts upstream of or within, IDA PMID:15371327

Identifier: GO:0035115
Parent terms: is a embryonic limb morphogenesis; is a forelimb morphogenesis
